Compound: PD090122
Species: Homo sapiens
Database: Probes & Drugs

Targets (5):
- DRD1 (dopamine receptor D1): biochemical pActivity 5.34
- DRD3 (dopamine receptor D3): cellular pActivity 10.0
- HTR1A (5-hydroxytryptamine receptor 1A): biochemical pActivity 8.3
- HTR2A (5-hydroxytryptamine receptor 2A): biochemical pActivity 7.39
- KCNH2 (potassium voltage-gated channel subfamily H member 2): cellular pActivity 6.7
